Set: eccrine sweat gland neoplasm
Species: Homo sapiens
Database: Harmonizome dataset DISEASES Text-mining Gene-Disease Association Evidence Scores
Set type: disease
Association: gene-disease associations from automated text-mining of biomedical literature
Measurement: association by text-mining

Genes (8):
- CLEC2A (C-type lectin domain family 2 member A)
- PIP (prolactin induced protein)
- FLG (filaggrin)
- PGR (progesterone receptor)
- PCNA (proliferating cell nuclear antigen)
- HBA1 (hemoglobin subunit alpha 1)
- HBA2 (hemoglobin subunit alpha 2)
- ESR1 (estrogen receptor 1)
